Organism: Gallus gallus
Source: Gene Ontology annotations
Aspect: molecular function
Evidence codes: IBA biological aspect of ancestor; IEA electronic annotation

Genes annotated directly (2):
- TAP1 (transporter 1, ATP binding cassette subfamily B member, MHCB region): enables, IBA
- TAP2 (transporter 2, ATP binding cassette subfamily B member, MHCB region): enables, IEA

GO term: TAP1 binding
Binding to the TAP1 subunit of TAP (transporter associated with antigen processing) protein.
Identifier: GO:0046978
Parent terms: is a TAP binding
